16540645-Table4
Homo sapiens, Harmonizome dataset GeneSigDB Published Gene Signatures

Study: PMID:16540645
Link: http://genesigdb.org/genesigdb/signaturedetail.jsp?signatureId=16540645-Table4
Set type: PubMedID
Association: gene-PubMedID associations by PubMedID of publication reporting gene signature
Measurement: association by data aggregation

Genes (29):
ALDH1A2 TRIP13 STK39 MBOAT2 CCND1 NCAPH BIRC5 NR4A2 MRGBP BTG2 PLXNA3 JPT1 AURKA FLNB LGALS8 KIF4A PTTG3P CFI WT1 DCLRE1B ACOT7 ALDH2 MELK CDC25C ST6GAL1
RARRES1 HP AURKB PIMREG
